GO term: response to bacterium
Species: Macaca mulatta
Database: Gene Ontology annotations
Description: Any process that results in a change in state or activity of a cell or an organism (in terms of movement, secretion, enzyme production, gene expression, etc.) as a result of a stimulus from a bacterium.
Identifier: GO:0009617
Synonyms: response to bacteria
Parent terms: is a response to other organism
Child terms with annotated genes: response to molecule of bacterial origin (158); response to symbiotic bacterium (2); detection of bacterium (10); defense response to bacterium (214); response to Gram-positive bacterium (2)
Aspect: biological process
Further genes annotated only to more specific terms: 344
Evidence codes: IBA biological aspect of ancestor; IEA electronic annotation

Genes annotated directly: involved in, IBA (17):
A0A1D5QCX8, A0A1D5RBZ0, A0A5F7ZME0, A0A5F7ZNM5, A0A5F7ZTW9, A0A5F7ZUH6, A0A5F7ZYP4, A0A5F8A039, A0A5F8A865, A0A5F8AAN7, A0A5F8ACM2, A0A5F8ATG6, CFB, LOC106996262, LOC106999340, TRAV17, TRAV34

Genes annotated directly: involved in, IEA (8):
- SNX3 (sorting nexin 3)
- FUCA2 (alpha-L-fucosidase 2)
- CD14 (CD14 molecule)
- VIL1 (villin 1)
- MYD88 (MYD88 innate immune signal transduction adaptor)
- DEFB1 (defensin beta 1)
- SLC11A1 (solute carrier family 11 member 1)
- RAB7A (RAB7A, member RAS oncogene family)
